Phenotype: impaired gluconeogenesis
Species: Mus musculus
Database: Mouse Genome Informatics, Mammalian Phenotype annotations of single-gene genotypes
Description: reduction in the rate of formation of glucose from noncarbohydrate precursors, such as pyruvate, amino acids and glycerol
Identifier: MP:0030973
Synonyms: decreased gluconeogenesis; decreased glucose biosynthesis; reduced gluconeogenesis
Parent terms: is a abnormal gluconeogenesis

Genes whose perturbation gives this phenotype (7):
- Agpat1 (1-acylglycerol-3-phosphate O-acyltransferase 1): Agpat1<tm1Garg>/Agpat1<tm1Garg> PMID:28973305
- Atf4 (activating transcription factor 4): Atf4<tm1Tow>/Atf4<tm1Tow> PMID:19726872
- Bmal1 (basic helix-loop-helix ARNT like 1): Bmal1<tm1Bra>/Bmal1<tm1Bra> PMID:15523558
- C1qtnf5 (C1q and tumor necrosis factor related protein 5): C1qtnf5<tm1(KOMP)Vlcg>/C1qtnf5<tm1(KOMP)Vlcg> PMID:27143553
- Clock (clock circadian regulator): Clock<m1Jt>/Clock<m1Jt> PMID:15523558
- Crtc2 (CREB regulated transcription coactivator 2): Crtc2<tm1Mmy>/Crtc2<tm1Mmy> PMID:20133702
- Pik3cb (phosphatidylinositol-4,5-bisphosphate 3-kinase catalytic subunit beta): Pik3cb<tm1.1Ehi>/Pik3cb<tm1.1Ehi> PMID:18780892
